Set: GOBP_REGULATION_OF_SYSTEMIC_ARTERIAL_BLOOD_PRESSURE_MEDIATED_BY_A_CHEMICAL_SIGNAL
Species: Mus musculus
Database: MSigDB 2026.2.Mm, GO biological process
Description: regulation of systemic arterial blood pressure mediated by a chemical signal
Exact source: GO:0003044

Members (66):
- Ace (angiotensin I converting enzyme)
- Ace2 (angiotensin converting enzyme 2)
- Ace3 (angiotensin I converting enzyme 3)
- Adra1a (adrenergic receptor, alpha 1a)
- Adra1b (adrenergic receptor, alpha 1b)
- Adra1d (adrenergic receptor, alpha 1d)
- Adrb1 (adrenergic receptor, beta 1)
- Adrb2 (adrenergic receptor, beta 2)
- Adrb3 (adrenergic receptor, beta 3)
- Agt (angiotensinogen)
- Agtr1a (angiotensin II receptor, type 1a)
- Agtr1b (angiotensin II receptor, type 1b)
- Agtr2 (angiotensin II receptor, type 2)
- Anpep (alanyl aminopeptidase, membrane)
- Atp6ap2 (ATPase, H+ transporting, lysosomal accessory protein 2)
- Avpr1a (arginine vasopressin receptor 1A)
- Avpr1b (arginine vasopressin receptor 1B)
- Cartpt (CART prepropeptide)
- Chrm3 (cholinergic receptor, muscarinic 3, cardiac)
- Comt (catechol-O-methyltransferase)
- Corin (corin, serine peptidase)
- Cpa3 (carboxypeptidase A3, mast cell)
- Cyba (cytochrome b-245, alpha polypeptide)
- Cyp11b2 (cytochrome P450, family 11, subfamily b, polypeptide 2)
- Cyp2j5 (cytochrome P450, family 2, subfamily j, polypeptide 5)
- Drd3 (dopamine receptor D3)
- Drd5 (dopamine receptor D5)
- Ece1 (endothelin converting enzyme 1)
- Edn1 (endothelin 1)
- Edn2 (endothelin 2)
- Edn3 (endothelin 3)
- Ednrb (endothelin receptor type B)
- Enpep (glutamyl aminopeptidase)
- F2r (coagulation factor II thrombin receptor)
- F2rl1 (F2R like trypsin receptor 1)
- G6pdx (glucose-6-phosphate dehydrogenase X-linked)
- Gja5 (gap junction protein, alpha 5)
- Hsd11b2 (hydroxysteroid 11-beta dehydrogenase 2)
- Kcnn4 (potassium intermediate/small conductance calcium-activated channel, subfamily N, member 4)
- Klk1b26 (kallikrein 1-related petidase b26)
- Lvrn (laeverin)
- Mas1 (MAS1 proto-oncogene, G protein-coupled receptor)
- Mcpt4 (mast cell protease 4)
- Mme (membrane metallo endopeptidase)
- Mrgprd (MAS-related GPR, member D)
- Ndst2 (N-deacetylase/N-sulfotransferase (heparan glucosaminyl) 2)
- Nkx2-1 (NK2 homeobox 1)
- Nos3 (nitric oxide synthase 3, endothelial cell)
- Nox1 (NADPH oxidase 1)
- Nr3c2 (nuclear receptor subfamily 3, group C, member 2)
- Or51e2 (olfactory receptor family 51 subfamily E member 2)
- Pde1c (phosphodiesterase 1C)
- Piezo2 (piezo-type mechanosensitive ion channel component 2)
- Prcp (prolylcarboxypeptidase (angiotensinase C))
- Prep (prolyl endopeptidase)
- Rasl10b (RAS-like, family 10, member B)
- Ren1 (renin 1 structural)
- Rhoa (ras homolog family member A)
- Rps6ka2 (ribosomal protein S6 kinase A2)
- Rrad (Ras-related associated with diabetes)
- Serpinf2 (serine (or cysteine) peptidase inhibitor, clade F, member 2)
- Slc2a5 (solute carrier family 2 (facilitated glucose transporter), member 5)
- Sod2 (superoxide dismutase 2, mitochondrial)
- Sucnr1 (succinate receptor 1)
- Tacr1 (tachykinin receptor 1)
- Tpm1 (tropomyosin 1, alpha)
